Organism: Homo sapiens
Source: DoRothEA, low-confidence levels D and E
Confidence scale: A (highest, curated) to E (lowest, predicted from motifs or co-expression)

Confidence E, positive mode of regulation (422):
CCR3, ARTN, RP1L1, MOSPD2, PLIN1, SMARCA5, PDZD11, SYNPO2, KIFC3, ZNF177, SLC35A1, CTAGE6, SSR3, SLFNL1, SPMAP2, OR5M3, GGCX, PF4, NOXRED1, ALAS1, ACAD8, MYOM3, PLA2G6, TPX2, SEM1,
LRMDA, SLC35G3, MCM3AP, DSCAML1, ABCC1, ATM, LTV1, PHYHIP, PHYKPL, SCAF4, SEMA3E, EPHA7, FHAD1, LTBR, MEPCE, KATNIP, TBC1D1, AOPEP, EXOSC3, ZNF185, DLG1, LOXHD1, STON1-GTF2A1L, OR13C4, P2RX1,
HNF1A, RTP1, GALNT14, NR4A1, XIRP1, UMODL1, DNAJC11, SUPT20H, ZNF211, ECSIT, GRAMD2B, OOEP, SIGLEC6, SYT8, NBEAL1, PACS1, SH3RF2, BPIFA3, SLC11A2, GFRAL, PHF21B, NSUN4, STK26, CKMT1A, HADHA,
APBB1, NCOR1, C12orf76, GNAS, MYBL2, RIOK2, GPR151, CCDC107, SIRAL2, UNC45B, THAP11, EGFR, CFAP221, ZFY, ZBTB32, NAPSA, POFUT3, CABP1, EML1, PML, RBFOX3, KIAA2012, ADTRP, MPST, ZNF548,
OR14A16, HEPH, LACRT, S1PR2, BEST4, LANCL1, CAMK1, B3GALT2, ILRUN, NPIPA1, CGGBP1, PIGC, PLD5, KLC1, KCNG4, ZNF106, SLC2A14, KIF25, KLF9, ALG1, CAPN3, CFAP251, MEF2D, PIGQ, CALB1,
DEFB134, DTD1, THOC2, DSE, CTAGE15, UCHL3, NUCB1, SPATA21, ADRA2A, TMEM266, WWC1, EYA2, NPHP4, MOBP, IMMP2L, EED, BMAL2, TIMD4, CFAP20DC, TULP2, ZNF439, SEZ6L, IP6K3, KRT76, LRRC4C,
TRIM40, CASP1, SAXO1, ENTR1, CPS1, CXCL9, NTRK1, BTC, ASMT, ZC2HC1A, PFDN5, CEP55, BIN1, ADCK1, ITGB8, VARS2, SMCO1, ADAM32, SIPA1L3, UFSP2, MTF2, MUC16, NEB, IL2RA, GALNT3,
AGO3, CKMT1B, MPV17L2, CCDC88B, TUBB3, SHTN1, PM20D1, CTSV, MTFP1, WWOX, ARHGEF16, FADS1, S100A7, HOXB3, ADORA2A, LRRC7, PEMT, CCDC15, NPIPB5, PHLPP2, CTAGE8, PCYT1B, VAX1, CCDC62, ARRDC1,
CXCR4, FBH1, TINAG, PACSIN2, SLC14A1, CFP, CTAGE9, STON2, CAPN2, STK32C, NLRP13, TFDP2, FAM194C, NPIPA7, SPANXN3, BMP2K, ACTR2, CRYAB, DCLK1, ENPP2, HIGD1B, RAD51D, APOBEC3A, EPB41, ETFBKMT,
MPDZ, CNTN3, ATXN7L3, CDK13, TPPP2, MYT1L, RBM23, ARHGAP24, ARC, CARD17P, TLR2, DUSP26, FRMD6, SPIDR, WDR87, NEK1, ZNF638, CYB5A, PPARD, CECR2, TDRD5, GRID1, CHST4, RPL36, SPACA7,
RNF111, PRKCI, SLC35G5, CYP2E1, NPIPA3, PDE8A, TIMM50, CREG2, OR8D2, MAEA, KANK1, ZNF492, HHLA1, NPVF, C1orf35, CLASP2, IRAK1BP1, GPER1, SLC18A1, SYNE1, ADAMTS6, SPCS1, UBE3B, GPX6, SLC22A4,
MAN2A2, CCDC158, CDS1, OR6A2, MLLT10, ERC2, BCL2L13, CRIPAK, SH3YL1, GTSE1, GPR87, ERF, SMAP2, PDCD6IP, KCNT1, NPTX2, OR2D2, E2F5, TLE2, ZCCHC2, ANKDD1B, KALRN, LGALS14, SEC14L1, GHR,
GTF3C2, FCGR2A, ZBTB40, RO60, SOX11, ID3, SLC22A14, GNA13, ANKRD34B, OR5AR1, BEAN1, TRPM2, TMEM253, ARSI, AP2M1, MAPRE2, ABCC11, OSBPL2, SGCD, DNAH17, DEPTOR, MOCS2, ZC3H12C, C2CD4A, LSP1,
NPIPA5, HMGCL, GRM6, WIZ, ITSN1, SEC16A, XPNPEP2, HTR1A, PRRC2B, MICU3, XKR3, FANCD2, RPP38, MTHFD2L, ADH6, NPIPB3, CCDC198, SERPINE2, DPF1, KLHL21, PARG, PNMA1, OPCML, EPCIP, STK40,
SNTG1, PCARE, NACA2, SLC51A, NRDC, RANBP3, ROBO1, TSC1, MS4A12, PLXNA2, CALB2, MTHFSD, RBM33, CNGA1, OTOA, FDCSP, PROM1, HNRNPUL1, TCF7, TMEM247, NADSYN1, ZBED2, SCNN1A, NEDD4, TGFB2,
RIN3, EDNRA, CUL9, YPEL4, STARD3, TMEM202, AFM, USP48, TXNRD1, SLC35G4, SERPINB11, ARHGAP21, LGALS16, RUMY2, HHLA2, MSMB, CTSF, MMP9, TNS1, ZCCHC14, RANBP10, SLC2A11, RIMS2, SEC31A, ITPRID1,
PAGE1, GAR1, CDKN3, H2AC8, TTI2, DDX39A, AGAP9, ERICH3, CXorf38, GPR37L1, NLRP4, ZNF728, ANAPC15, RUMY1, RASAL2, SLN, CRB1, ZNF219, LRBA, SEC22C, WNT5A, DCLRE1C

Transcription factor: ZNF490 (zinc finger protein 490)
